Organism: Homo sapiens
Source: singleCellBase
Tissue: Kidney

Markers, PMID 31604275 (1):
- GZMA (granzyme A)

Markers, PMID 31604275 (1):
GZMA

Markers, PMID 32754283 (3):
CD3D GNLY NKG7

Markers, PMID 32754283 (1):
CD3D

Cell type: Natural killer T (NKT) cells, Kidney
Subtypes: NK cell
Papers: Spatiotemporal immune zonation of the Human kidney | Single-cell analysis reveals immune landscape in kidneys of patients with chronic transplant rejection
